Disease: Parkinson's disease 20
Species: Danio rerio
Database: Alliance of Genome Resources disease annotations
Description: An early-onset Parkinson disease that has material basis in homozygous mutation in the SYNJ1 gene on chromosome 21q22.
Identifier: DOID:0060898
Synonyms: early-onset Parkinson's disease 20; early-onset Parkinson disease 20; PARK20
Parent terms: is a autosomal recessive disease; is a early-onset Parkinson's disease
Evidence codes: IEA electronic annotation

Associated genes (1):
- synj1 (synaptojanin 1): implicated via orthology, IEA based on SYNJ1 (Hsa), Synj1 (Mmu)
